# short-rib thoracic dysplasia 8 with or without polydactyly

Organism: Homo sapiens
Source: Alliance of Genome Resources disease annotations
Evidence codes: IAGP association of genotype and phenotype; IEA electronic annotation

An asphyxiating thoracic dystrophy that has material basis in compound heterozygous mutation in the WDR60 gene on chromosome 7q36.

Associated genes (1):
- DYNC2I1 (dynein 2 intermediate chain 1): implicated via orthology, IEA based on wdr-60 (Cel) | implicated, IAGP

Identifier: DOID:0110094
Synonyms: short rib polydactyly syndrome 6; SHORT RIB-POLYDACTYLY SYNDROME, TYPE VI; SRPS6; SRTD8
Parent terms: is a asphyxiating thoracic dystrophy; is a autosomal recessive disease
